# L-cysteine desulfurase complex

Organism: Candida albicans SC5314
Source: Gene Ontology annotations
Aspect: cellular component
Evidence codes: IBA biological aspect of ancestor

A protein complex capable of cysteine desulfurase activity decomposing L-cysteine to L-alanine and sulfur. It belongs to a ubiquitous family of pyridoxal 5-phosphate (PLP)-dependent enzymes.

Genes annotated directly (1):
- CAALFM_C405820WA (uncharacterized protein): part of, IBA

Identifier: GO:1990221
Parent terms: is a sulfurtransferase complex
